Phenotype: resistance to chemicals: decreased (tamoxifen)
Species: Saccharomyces cerevisiae S288C
Database: Saccharomyces Genome Database phenotype annotations
Parent terms: is a resistance to chemicals: decreased

Genes whose perturbation gives this phenotype (19):
- AMA1 (Ama1p): null, heterozygous diploid, systematic mutation set PMID:14718172
- GCD2 (translation initiation factor eIF2B subunit delta): null, heterozygous diploid, systematic mutation set PMID:14718172
- HOG1 (mitogen-activated protein kinase HOG1): null, heterozygous diploid, systematic mutation set PMID:14718172
- HTC1 (Htc1p): null, heterozygous diploid, systematic mutation set PMID:14718172
- INM2 (inositol monophosphate 1-phosphatase INM2): null, heterozygous diploid, systematic mutation set PMID:14718172
- MEI5 (Mei5p): null, heterozygous diploid, systematic mutation set PMID:14718172
- MKK2 (putative mitogen-activated protein kinase kinase MKK2): null, heterozygous diploid, systematic mutation set PMID:14718172
- NEO1 (aminophospholipid-translocating P4-type ATPase NEO1): null, heterozygous diploid, systematic mutation set PMID:14718172
- NNR2 (NADHX dehydratase): null, heterozygous diploid, systematic mutation set PMID:14718172
- NOC2 (mRNA-binding ribosome synthesis protein NOC2): null, heterozygous diploid, systematic mutation set PMID:14718172
- PBA1 (Pba1p): null, heterozygous diploid, systematic mutation set PMID:14718172
- POP4 (RNase P/RNase MRP complex subunit): null, heterozygous diploid, systematic mutation set PMID:14718172
- PRP46 (mRNA splicing protein PRP46): null, heterozygous diploid, systematic mutation set PMID:14718172
- PRX1 (thioredoxin peroxidase PRX1): null, heterozygous diploid, systematic mutation set PMID:14718172
- RIT1 (tRNA A64-2'-O-ribosylphosphate transferase): null, heterozygous diploid, systematic mutation set PMID:14718172
- RKR1 (ubiquitin-protein ligase RKR1): null, heterozygous diploid, systematic mutation set PMID:14718172
- SHE1 (She1p): null, heterozygous diploid, systematic mutation set PMID:14718172
- TRR1 (thioredoxin-disulfide reductase TRR1): null, heterozygous diploid, systematic mutation set PMID:14718172
- YNL179C: null, heterozygous diploid, systematic mutation set PMID:14718172
